2-3 toe syndactyly
Homo sapiens, Harmonizome dataset HPO Gene-Disease Associations

Syndactyly with fusion of toes two and three. (Human Phenotype Ontology, HP_0004691)

Link: http://compbio.charite.de/hpoweb/showterm?id=HP:0004691
Set type: phenotype
Association: gene-phenotype associations by mapping disease genes to disease phenotypes
Measurement: association by data aggregation

Genes (22):
BCOR, BMP2, BMPR1B, CLCF1, DDX11, DHCR7, FGFR1, FGFR2, GDF5, GNE, KCTD1, LMBR1, MYCN, NIPBL, NOG, RBPJ, SALL1, SHANK3, SLC12A6, SMAD4, TBX15, TP63
